Organism: Homo sapiens
Source: miEAA, miRWalk GO mature

microRNAs (81):
hsa-miR-92a-3p, hsa-miR-615-3p, hsa-miR-1-3p, hsa-miR-215-5p, hsa-miR-10b-5p, hsa-miR-155-5p, hsa-miR-769-3p, hsa-miR-652-3p, hsa-miR-149-5p, hsa-miR-30a-5p, hsa-miR-331-3p, hsa-miR-542-3p, hsa-miR-203a-3p, hsa-miR-93-3p, hsa-miR-330-5p, hsa-miR-1226-3p, hsa-miR-10a-5p, hsa-miR-181b-5p, hsa-miR-26b-5p, hsa-miR-135b-5p, hsa-miR-320a-3p, hsa-miR-1301-3p, hsa-miR-433-3p, hsa-miR-15b-5p, hsa-miR-210-3p,
hsa-mir-31, hsa-miR-182-5p, hsa-miR-18a-5p, hsa-miR-122-5p, hsa-miR-186-5p, hsa-miR-296-3p, hsa-miR-421, hsa-miR-148b-3p, hsa-miR-425-5p, hsa-miR-101-3p, hsa-miR-193b-3p, hsa-miR-3934-5p, hsa-let-7e-5p, hsa-miR-324-3p, hsa-miR-320c, hsa-let-7b-5p, hsa-miR-98-5p, hsa-miR-196b-5p, hsa-miR-760, hsa-miR-744-5p, hsa-miR-148a-3p, hsa-miR-27a-3p, hsa-miR-130b-5p, hsa-miR-335-5p, hsa-miR-423-3p,
hsa-miR-34a-5p, hsa-miR-93-5p, hsa-miR-135a-5p, hsa-miR-324-5p, hsa-miR-222-3p, hsa-miR-181a-5p, hsa-miR-505-5p, hsa-miR-375-3p, hsa-miR-1229-3p, hsa-miR-140-3p, hsa-miR-19b-3p, hsa-miR-106b-5p, hsa-miR-107, hsa-miR-192-5p, hsa-miR-197-3p, hsa-miR-106a-5p, hsa-miR-877-3p, hsa-miR-16-5p, hsa-miR-24-3p, hsa-miR-484, hsa-miR-708-5p, hsa-miR-21-5p, hsa-miR-146a-5p, hsa-miR-20a-5p, hsa-miR-30c-5p,
hsa-miR-124-3p, hsa-miR-130b-3p, hsa-miR-30a-3p, hsa-miR-196a-5p, hsa-miR-103a-3p, hsa-miR-877-5p

microRNA set: GO0005881 cytoplasmic microtubule
